Gene list: abnormal skeletal muscle mechanoreceptor morphology
Species: Mus musculus (genes given as human orthologs)
Database: Harmonizome dataset MPO Gene-Phenotype Associations
Description: any structural anomaly of the receptors that respond to mechanical pressure or distortion in the skeletal muscle (Mammalian Phenotype Ontology, MP_0000990)
Link: http://www.informatics.jax.org/searches/Phat.cgi?id=MP:0000990
Set type: phenotype
Association: gene-phenotype associations from phenotyping studies of knockout mice
Measurement: association by various assays depending on phenotype

Genes (14):
BACE1 DST EGR3 ERBB2 ETV1 GDNF GFRA1 NGFR NRG1 NTF3 NTRK1 RET RUNX3 SHC1
